Organism: Homo sapiens
Source: Harmonizome dataset GO Biological Process Annotations 2015
Set type: biological process

Genes (86):
SNRNP70 RBM8A ESRP2 DYRK1A TIA1 CWC22 SRPK1 AFF2 SFSWAP SLC39A5 MYOD1 WTAP SRSF7 RPS13 CLK1 RBM20 PQBP1 RBM42 RBFOX1 SRRM4 ERN1 RBM5 RNPS1 HNRNPA2B1 BRDT
ZFP64 PTBP3 RBMX SRSF6 HNRNPH1 SRPK2 DDX5 PIK3R1 SF3A1 HSPA8 CELF1 RBM38 SRSF10 PRPF19 OBI1 CLK3 SRSF9 AKAP17A HMX2 NSRP1 U2AF2 RBFOX2 MAGOH TRA2B RBM22
PTBP2 CELF3 AHNAK POLR2A SF3B4 ZPR1 SON FASTK MBNL1 CLK2 DAZAP1 CELF6 ESRP1 RBM15B CELF4 RBMY1A1 RBM25 SRSF12 RBM11 PTBP1 SETX JMJD6 C1QBP MBNL3 RBFOX3
SAP18 SNW1 THRAP3 HNRNPLL SRSF4 MBNL2 CLK4 LMNTD2 RBM4 HNRNPF SRSF1

Gene set: regulation of rna splicing
Any process that modulates the frequency, rate or extent of RNA splicing, the process of removing sections of the primary RNA transcript to remove sequences not present in the mature form of the RNA and joining the remaining sections to form the mature form of the RNA. (Gene Ontology, GO_0043484)
Link: http://amigo.geneontology.org/amigo/term/GO:0043484
